Organism: Homo sapiens
Source: CellMarker 2.0
Tissue: Peripheral blood
Condition: normal

Marker genes (3):
- CD101 (CD101 molecule): experiment (PMID 21159825)
- CD4 (CD4 molecule): experiment (PMID 21159825)
- IL2RA (interleukin 2 receptor subunit alpha): reported as CD25; experiment (PMID 21159825)

Cell type: Responder T cell, Peripheral blood
Cell Ontology: CL:0000084
Papers: CD101 expression and function in normal and rheumatoid arthritis-affected human T cells and monocytes/macrophages. The Journal of rheumatology 2010 (PMID 21159825)
